Gene list: adipocyte
Species: Homo sapiens
Database: Enrichr library Tissue Protein Expression from ProteomicsDB
Set type: proteins with high abundance in a cell line or tissue by mass spectrometry
Resource: https://www.proteomicsdb.org/

Genes (301):
SENP2, PDZRN4, ADGRL4, TIGD1, AGBL3, ZNF235, CFAP70, PLIN5, CAVIN4, RDH5, LRP5, KDM4B, FBXO5, SLC12A5, ADCY9, TMEM184A, STC1, EPSTI1, AFF3, GPR132, ADCY10, KLHL30, HAVCR1, KLHL38, ERBB4,
CNTN6, ASPNAT, FOXD1, ERC2, BSN, INSRR, GALNT13, EFNA5, USP32, TNKS, MOAP1, DRC11L, RHOD, OGG1, G0S2, KIF26B, POLK, TRARG1, SHCBP1, ABCA12, CLDN5, TMTC1, GATA2, PAOX, CSMD1,
ZKSCAN3, ADAMTSL1, ZNF646, KRT40, ZSCAN5A, PCDH12, SPZ1, NPR1, PHKG1, JAKMIP3, UNC119, GDNF, GFOD1, GRIN2B, LGALS12, PDE4A, ZSCAN30, ZNF540, LEP, SEC31B, DRC11, PSD, DSE, PRSS16, CELSR3,
PCDHA6, G2E3, DPY19L4, POU1F1, TSPOAP1, PPP1R1A, MARK1, NEDD9, C6orf120, USP30, ATP23, KMT5C, NR1I3, IL1B, SOX30, HAUS4, RASSF10, TMEM67, RXFP1, CX3CR1, BCL11B, SAG, GAL3ST3, MYH3, UBXN2B,
ZFHX2, USP43, CLMP, RASGRF2, ABHD12B, CDIN1, DSTYK, CCDC27, ANKRD52, DISP1, ABCA9, CATSPERG, FAM174B, ARL4A, DIAPH3, MYO3B, TGM6, GAS2L1, IL1RAPL1, PLXNB3, TRPC6, CFTR, MPP2, PDE1B, LARP6,
RILP, TMPRSS9, CD300LG, MED12L, ALLC, THRSP, VWCE, TMC8, MARK4, MAF, ASB2, PRAME, OSTM1, TRAF4, SYCE2, TRMO, KLHL3, HECTD2, DNAJC30, SLC19A3, DYNLT2, RBM44, RPS6KL1, TIMM23, ATP5F1EP2,
SLC24A5, NEXMIF, PTH2, THRB, SLC25A34, ATP8B2, MLXIPL, CENPS, ZDHHC8, PRR19, GSC, ADCY5, HEPACAM, ATP5F1E, PRSS38, FAM9C, PRELID2, TEX26, TTC13, GTPBP8, RAB34, RGL4, FBXO31, CDC42EP2, BTN2A3P,
LRRC9, C10orf71, UNC79, SLC26A7, ANKIB1, SLC25A23, CALR3, PCDHA1, CREB3L4, GFOD2, DOC2A, ADGRD1, OXCT2, LRP12, AJAP1, GYG2, RASD1, ITGAE, MORN5, UBXN2A, AFAP1L1, DNAAF9, ABCA10, SLAMF1, ST8SIA5,
RNF157, CCDC73, MIB2, FREM1, WTIP, C6orf62, NEK2, PCDHA5, MYLK2, SETBP1, NAP1L2, ANKRD34A, MBOAT2, TRIM8, ARVCF, SLC49A3, ALPK2, ZSWIM4, POFUT3, PRKAG3, ARHGEF33, ZNF77, CEBPB, NTN1, CDH23,
TENT2, WSB1, NPHP4, BICDL1, FTH1P19, SEMA3G, ENAM, SYCE1, LEPROT, NME9, ANGPTL6, TMEM135, PIK3R6, TRIM67, SECISBP2L, ZNF101, KLHL31, KCNAB1, SBF2, PAGE5, TSEN2, ABCD2, USP37, PIM1, AOC2,
SAYSD1, KIRREL2, SLC26A8, RPAP2, BTNL9, WDR6, NNAT, HYAL2, KLHL22, CXorf49, PHF21B, LGR6, SLC1A7, SOCS3, C2CD4C, CC2D2A, PCDHB6, CCDC92, FAM135A, PPM1N, MYL10, CEP85L, OR10C1, MPP3, AQP11,
SLC7A10, ADGRL1, DEPDC1, OR2V2, ATG2A, LSM10, CCNA2, KCNK13, PDE8A, CNGA2, LRRC8C, CCDC38, SLC6A1, ADAMTS17, DRC4, LAMB4, EPHA6, ELOVL6, C14orf180, USP41P, CCDC66, NLRP3, NLRP5, NLK, POLR3E,
EEPD1
